Organism: Danio rerio
Source: Gene Ontology annotations
Aspect: molecular function
Evidence codes: IEA electronic annotation

Genes annotated directly (1):
- sco2 (synthesis of cytochrome C oxidase 2): enables, IEA

GO term: copper chaperone activity
Directly binding to and delivering copper ions to a target protein.
Identifier: GO:0016531
Synonyms: copper carrier activity
Parent terms: is a metallochaperone activity
